Organism: Homo sapiens
Source: Enrichr library PFOCR Pathways 2023
Set type: genes read from a pathway figure of a published paper
Resource: https://pfocr.wikipathways.org/

Genes (13):
- MLST8 (MTOR associated protein MLST8)
- TSC1 (TSC complex subunit 1)
- RHEB (Ras homolog, mTORC1 binding)
- RPS6 (ribosomal protein S6)
- PLD1 (phospholipase D1)
- PDK1 (pyruvate dehydrogenase kinase 1)
- DEPTOR (DEP domain containing MTOR interacting protein)
- IRS1 (insulin receptor substrate 1)
- TFEB (transcription factor EB)
- ULK1 (unc-51 like autophagy activating kinase 1)
- TSC2 (TSC complex subunit 2)
- MTOR (mechanistic target of rapamycin kinase)
- RICTOR (RPTOR independent companion of MTOR complex 2)

Gene set: PMC7418174 F1
Study: PMC7418174
